Gene set: Severe chronic obstructive pulmonary disease
Species: Homo sapiens
Database: Enrichr library DisGeNET
Set type: genes associated with a disease
Resource: https://www.disgenet.org

Genes (15):
ADCY2, CD46, CHIT1, CHRNA3, EPHX1, FAS, GSTM1, GSTM2, GZMA, HHIP, IL33, IREB2, MRC1, MSTN, PIGR
